Organism: Xenopus tropicalis
Source: Alliance of Genome Resources disease annotations
Evidence codes: IEA electronic annotation

Associated genes (2):
- slc26a3.2 (solute carrier family 26 member 3): implicated via orthology, IEA based on SLC26A3 (Hsa), Slc26a3 (Mmu)
- slc26a3.3 (solute carrier family 26 member 3 gene 3): implicated via orthology, IEA based on SLC26A3 (Hsa), Slc26a3 (Mmu)

Disease: congenital secretory chloride diarrhea 1
A secretory diarrhea characterized by excretion of large amounts of watery stool containing high levels of chloride, resulting in dehydration, hypokalemia, and metabolic alkalosis that has material basis in homozygous mutation in the SLC26A3 gene on chromosome 7q22-q31.
Identifier: DOID:0060296
Synonyms: congenital chloride diarrhea; congenital chloride diarrhea, Finnish type; congenital chloride diarrhoea Finnish type; congenital chloridorrhea; congenital secretory chloride diarrhoea 1; congenital secretory diarrhoea, chloride type
Parent terms: is a secretory diarrhea; is a autosomal recessive disease; is a congenital diarrhea; is a inherited metabolic disorder
